RPL23AP53 (Homo sapiens): relations recorded in curated interaction databases

RPL23AP53 interacts with PLEKHA4 (BioGRID) [PMID 31091453].